Phenotype: small molecule transport: increased (iron(2+))
Species: Saccharomyces cerevisiae S288C
Database: Saccharomyces Genome Database phenotype annotations
Parent terms: is a small molecule transport: increased

Genes whose perturbation gives this phenotype (1):
- GEF1 (Gef1p): unspecified, classical genetics, LIM (iron limiting media) PMID:7505388
